Relations of Saccharomyces cerevisiae MGA1 in curated interaction databases, through Pathway Commons

MGA1 interacts with PKP2 (BioGRID) [PMID 16319894]; PTK2 (BioGRID) [PMID 16319894]; TPK1 (BioGRID) [PMID 16319894].